# NADH kinase activity

Organism: Candida albicans SC5314
Source: Gene Ontology annotations
Aspect: molecular function
Evidence codes: IBA biological aspect of ancestor

Catalysis of the reaction: ATP + NADH = ADP + 2 H+ + NADPH.

Genes annotated directly (1):
- POS5 (NADH kinase): enables, IBA

Identifier: GO:0042736
Parent terms: is a kinase activity; is a phosphotransferase activity, alcohol group as acceptor
